Organism: Homo sapiens
Source: DisGeNET, all sources
Class: Neoplastic Process

Score below 0.1, mostly text-mined (34):
- CDH1 (cadherin 1)
- ABO (ABO, alpha 1-3-N-acetylgalactosaminyltransferase and alpha 1-3-galactosyltransferase)
- CDKN1A (cyclin dependent kinase inhibitor 1A)
- CDKN1B (cyclin dependent kinase inhibitor 1B)
- COL1A2 (collagen type I alpha 2 chain)
- CTNNB1 (catenin beta 1)
- CYP1A1 (cytochrome P450 family 1 subfamily A member 1)
- ERBB2 (erb-b2 receptor tyrosine kinase 2)
- ERCC1 (ERCC excision repair 1, endonuclease non-catalytic subunit)
- EZH2 (enhancer of zeste 2 polycomb repressive complex 2 subunit)
- GAST (gastrin)
- FUT3 (fucosyltransferase 3 (Lewis blood group))
- GSTM1 (glutathione S-transferase mu 1)
- IFNA1 (interferon alpha 1)
- IFNA13 (interferon alpha 13)
- CYP4F3 (cytochrome P450 family 4 subfamily F member 3)
- MCM7 (minichromosome maintenance complex component 7)
- RAD51 (RAD51 recombinase)
- SFRP1 (secreted frizzled related protein 1)
- TGFA (transforming growth factor alpha)
- TLR4 (toll like receptor 4)
- TP53 (tumor protein p53)
- TP73 (tumor protein p73)
- PSCA (prostate stem cell antigen)
- IL32 (interleukin 32)
- PPIG (peptidylprolyl isomerase G)
- CIB1 (calcium and integrin binding 1)
- POSTN (periostin)
- HPGDS (hematopoietic prostaglandin D synthase)
- SLC12A9 (solute carrier family 12 member 9)
- ARHGAP24 (Rho GTPase activating protein 24)
- SLCO6A1 (solute carrier organic anion transporter family member 6A1)
- GSTK1 (glutathione S-transferase kappa 1)
- MIR25 (microRNA 25)

Disease: GASTRIC CANCER, INTESTINAL
UMLS: C3150911
